RRP36 (Homo sapiens): relations recorded in curated interaction databases

RRP36 interacts with AIF1 (BioGRID) [PMID 33961781]; ANAPC15 (BioGRID) [PMID 33961781]; ANKRD50 (BioGRID) [PMID 33961781]; ANOS1 (BioGRID) [PMID 33961781]; ARF5 (BioGRID) [PMID 35271311]; CENPA (IntAct/BioGRID) [PMID 26496610]; CFAP141 (BioGRID) [PMID 33961781]; COL8A1 (BioGRID) [PMID 33961781]; CXCL6 (BioGRID) [PMID 33961781]; CYCS (BioGRID) [PMID 33961781]; DDX55 (BioGRID) [PMID 33961781]; DNAJC22 (BioGRID) [PMID 33961781]; EHHADH (BioGRID) [PMID 33961781]; ELOVL5 (BioGRID) [PMID 33961781]; EZH1 (BioGRID) [PMID 33961781]; FBL (BioGRID) [PMID 34079125]; FDCSP (BioGRID) [PMID 33961781]; FOXA1 (BioGRID) [PMID 27926873]; GAGE5 (BioGRID) [PMID 33961781]; GAR1 (BioGRID) [PMID 35271311]; H2AJ (BioGRID) [PMID 33961781]; HNRNPL (BioGRID) [PMID 28611215]; IFI27L1 (BioGRID) [PMID 33961781]; IFI6 (BioGRID) [PMID 33961781]; JPH3 (BioGRID) [PMID 33961781].
RRP36 interacts with KIF2C (BioGRID) [PMID 33961781]; KRTAP19-7 (BioGRID) [PMID 33961781]; LINC00471 (IntAct/BioGRID) [PMID 30021884]; LINC02910 (BioGRID) [PMID 33961781]; LMNB1 (BioGRID) [PMID 35271311]; LSM12 (BioGRID) [PMID 33961781]; MALL (BioGRID) [PMID 33961781]; MAPT (IntAct) [PMID 26269332]; MYC (BioGRID) [PMID 30415952]; MYCN (BioGRID) [PMID 35013218]; NBR1 (BioGRID) [PMID 33226137]; NEK7 (IntAct) [PMID 26496610]; OBSL1 (BioGRID) [PMID 24711643]; PEA15 (BioGRID) [PMID 33961781]; PLEKHA4 (BioGRID) [PMID 31091453]; PRKN (BioGRID) [PMID 35256949]; PSENEN (BioGRID) [PMID 33961781]; PTBP3 (IntAct) [PMID 22575643]; RHOB (BioGRID) [PMID 34079125]; RPS24 (BioGRID) [PMID 34079125]; RRP12 (BioGRID) [PMID 26344197]; SAA1 (BioGRID) [PMID 33961781]; SERF2 (BioGRID) [PMID 33961781]; SPCS1 (BioGRID) [PMID 33961781]; SRP19 (BioGRID) [PMID 35271311].
RRP36 interacts with SUMO1 (BioGRID) [PMID 33961781]; TAS2R42 (BioGRID) [PMID 33961781]; TMEM14B (BioGRID) [PMID 33961781]; TMSB4Y (BioGRID) [PMID 33961781]; TPX2 (BioGRID) [PMID 33961781]; TUBA8 (BioGRID) [PMID 33961781]; UQCR11 (BioGRID) [PMID 33961781]; ZC3H18 (BioGRID) [PMID 29298432]; ZRANB1 (BioGRID) [PMID 35944360].